myoblast development
Gallus gallus, Gene Ontology annotations

The process whose specific outcome is the progression of the myoblast over time, from its formation to the mature structure. A myoblast is a mononucleate cell type that, by fusion with other myoblasts, gives rise to the myotubes that eventually develop into skeletal muscle fibers.

Identifier: GO:0048627
Parent terms: is a cell development; part of myoblast differentiation
Aspect: biological process
Evidence codes: IEA electronic annotation

Genes annotated directly (2):
- MEGF10 (multiple EGF like domains 10): involved in, IEA
- SDC1 (syndecan 1): involved in, IEA
